Gene set: abnormal smooth muscle morphology
Species: Mus musculus (genes given as human orthologs)
Database: Harmonizome dataset MPO Gene-Phenotype Associations
Description: any structural anomaly of any of the unstriated muscle fibers of the internal organs, blood vessels, hair follicles, etc. (Mammalian Phenotype Ontology, MP_0000767)
Link: http://www.informatics.jax.org/searches/Phat.cgi?id=MP:0000767
Set type: phenotype
Association: gene-phenotype associations from phenotyping studies of knockout mice
Measurement: association by various assays depending on phenotype

Genes (97):
HOXD12, MGP, ROCK1, RAPGEF1, PRKCD, PROS1, COL19A1, ANO1, ADAM19, PDGFB, PDX1, SERPIND1, NPR2, CXCR4, CXCL12, ITGA7, PRKG1, SMAD5, OCLN, MRTFB, TIPARP, ZFAND5, PLXND1, GPR4, ANKRD17,
NTF3, EFEMP2, CACNB3, SHC1, BMAL1, SHH, SGPL1, PARVA, ELN, HOXC4, ADORA2A, PDC, DES, TMSB4X, NPPA, IDUA, DLL4, HTR2A, TBX1, SGCB, S1PR1, CYP51A1, FOXM1, ENPP1, TMEM204,
ARID5B, HTR3A, IGF2BP1, THBS1, TGFBR1, NRP1, LMNA, CALCRL, KL, ENG, MYOCD, NOS1, PTPRJ, LPAR4, PLOD1, NCF1, AGT, PGR, AGTR2, CALD1, PLEKHA1, HHEX, FENDRR, VAV2, INPP5D,
BACH1, HOXD13, ESR2, MAPK7, GLI2, LTBP1, AHR, ACVRL1, MAP3K7, NOTCH3, IHH, COL3A1, CRK, LOX, KLF2, STK11, FN1, CCM2, TP63, RAMP2, BMP4, REN
